# abnormal gait (part 2 of 2)

Organism: Mus musculus
Source: Mouse Genome Informatics, Mammalian Phenotype annotations of single-gene genotypes

abnormal pattern of movement of the limbs of animals, characterized by elements of progression, stability, speed and length over the ground

Genes whose perturbation gives this phenotype, continued:
- Lmna: Lmna<tm1Stw>/Lmna<tm1Stw> PMID:10579712; Lmna<tm2Stw>/Lmna<tm2Stw> PMID:12748643; Lmna<tm1Gbon>/Lmna<tm1Gbon> PMID:15548545; 2 more
- Lpin1: Lpin1<fld>/Lpin1<fld> PMID:2050689; Lpin1<fld-2J>/Lpin1<fld-2J> PMID:11138012; Lpin1<20884>/Lpin1<20884> PMID:19793967; 1 more
- Lrig3: Lrig3<em1(IMPC)Ccpcz>/Lrig3<em1(IMPC)Ccpcz>
- Lrrk1: Lrrk1<tm1b(KOMP)Wtsi>/Lrrk1<tm1b(KOMP)Wtsi>
- Lyn: Lyn<tm1b(EUCOMM)Hmgu>/Lyn<tm1b(EUCOMM)Hmgu>
- Lyst: Lyst<bg-J>/Lyst<bg-J>; Lyst<bg-2J>/Lyst<bg-2J>
- Mag: Mag<mpc225H>/Mag<mpc225H> PMID:27534441
- Map1b: Map1b<tm1Rak>/Map1b<+> PMID:8577753
- Map2k2: Map2k2<tm1a(EUCOMM)Wtsi>/Map2k2<tm1a(EUCOMM)Wtsi>
- Marco: Marco<tm2b(EUCOMM)Hmgu>/Marco<tm2b(EUCOMM)Hmgu>
- Marveld1: Marveld1<tm1.2Liy>/Marveld1<tm1.2Liy> PMID:30250269
- Mboat7: Mboat7<tm1a(KOMP)Wtsi>/Mboat7<tm1a(KOMP)Wtsi> PMID:23472195
- Mbp: Mbp<jve>/Mbp<jve> PMID:25708149
- Mcoln1: Mcoln1<tm1Sasl>/Mcoln1<tm1Sasl> PMID:17924347
- Mdga2: Mdga2<Tg(Prnp-PFN1*G118V)838Kiaei>/Mdga2<+> PMID:28040732
- mea: mea/mea PMID:608946; mea<J>/mea<J>; mea<2J>/mea<2J>
- Mecp2: Mecp2<tm1.1Bird>/Y PMID:11242117; Mecp2<tm1.1Bird>/Mecp2<tm1.1Bird> PMID:11242117; Mecp2<tm1Pplt>/Y PMID:16467389; 6 more
- Mei1: Mei1<em1(IMPC)Bay>/Mei1<em1(IMPC)Bay>
- Meox2: Meox2<tm1Vpa>/Meox2<tm1Vpa> PMID:10403250
- Mfn2: Mfn2<tm1b(EUCOMM)Wtsi>/Mfn2<+>
- Micu1: Micu1<tm1bNarl>/Micu1<tm1bNarl>
- Minar2: Minar2<tm1b(KOMP)Wtsi>/Minar2<tm1b(KOMP)Wtsi> PMID:32954300
- Mir199a-2: Mir199a-2<tm1Kinn>/Mir199a-2<tm1Kinn> PMID:26344767
- Mir34a: Mir34a<tm1.2Arte>/Mir34a<tm1.2Arte> PMID:25348795
- Mir96: Mir96<Dmdo>/Mir96<Dmdo> PMID:19363478
- Mirc35hg: Mirc35hg<Gt(D016D06)Wrst>/Mirc35hg<Gt(D016D06)Wrst> PMID:23341629
- Mmp14: Mmp14<sabe>/Mmp14<sabe>
- Mndal: Mndal<em1(IMPC)Wtsi>/Mndal<+>
- Morc2a: Morc2a<tm1b(KOMP)Wtsi>/Morc2a<+>
- mpc203H: mpc203H/mpc203H PMID:27534441
- mpc225H: mpc225H/mpc225H PMID:27534441
- mpc66H: mpc66H/mpc66H PMID:27534441
- Mpz: Mpz<tm1Msch>/Mpz<tm1Msch> PMID:1384988; Mpz<tm1Msch>/Mpz<+> PMID:12616486; Mpz<ttrr>/Mpz<ttrr>; 2 more
- Mpzl2: Mpzl2<tm1b(EUCOMM)Hmgu>/Mpzl2<tm1b(EUCOMM)Hmgu>
- Msi2: Msi2<em1(IMPC)Mbp>/Msi2<em1(IMPC)Mbp>
- Msra: Msra<tm1Jmo>/Msra<tm1Jmo> PMID:11606777
- Mtm1: Mtm1<tm1Itl>/Y PMID:22068590
- Mtmr2 (myotubularin related protein 2): Mtmr2<tm1.1Abol>/Mtmr2<tm1.1Abol> PMID:15557122
- Musk: Musk<tm1.1Vwi>/Musk<tm2Vwi> PMID:18718936
- Myh4: Myh4<arl>/Myh4<arl> PMID:22199023
- Myo5a: Myo5a<d-l31J>/Myo5a<d-l31J>; Myo5a<d-n>/Myo5a<d-n> PMID:21508232
- Myo6: Myo6<em1(IMPC)Tcp>/Myo6<em1(IMPC)Tcp>; Myo6<em1Bcgen>/Myo6<em1Bcgen> PMID:31103816
- Myo7a: Myo7a<sh1-6J>/Myo7a<sh1-6J>; Myo7a<sh1-13J>/Myo7a<sh1-13J>
- Myo9a: Myo9a<tm1.2Bah>/Myo9a<tm1.2Bah> PMID:19828736
- Mysm1: Mysm1<tm1a(KOMP)Wtsi>/Mysm1<tm1a(KOMP)Wtsi>
- Nab2: Nab2<tm1b(EUCOMM)Hmgu>/Nab2<tm1b(EUCOMM)Hmgu>
- Nacc2: Nacc2<tm2b(EUCOMM)Wtsi>/Nacc2<tm2b(EUCOMM)Wtsi>
- nad: nad/nad PMID:16542671
- Napa: Napa<hyh>/Napa<hyh>
- Ndrg1: Ndrg1<tm2b(KOMP)Wtsi>/Ndrg1<tm2b(KOMP)Wtsi>; Ndrg1<em1Lxli>/Ndrg1<em1Lxli> PMID:35708320
- Ndrg4: Ndrg4<tm1b(KOMP)Wtsi>/Ndrg4<tm1b(KOMP)Wtsi>
- Ndufa10: Ndufa10<tm1e.1(EUCOMM)Hmgu>/Ndufa10<+>
- Ndufs4: Ndufs4<tm1.1Rpa>/Ndufs4<tm1.1Rpa> PMID:20534480
- Neb: Neb<tm1Slbt>/Neb<tm1Slbt> PMID:16902413
- Nedd4: Nedd4<tm2b(EUCOMM)Hmgu>/Nedd4<+>
- Nek7: Nek7<M1Btlr>/Nek7<M1Btlr> PMID:26642356
- Nemf: Nemf<tvrm116>/Nemf<tvrm116> PMID:32934225; Nemf<pdft>/Nemf<pdft> PMID:32934225
- Neu1: Neu1<tm1Adz>/Neu1<tm1Adz> PMID:12023988
- Ngf: Ngf<tm1Gne>/Ngf<tm1Gne> PMID:8137419
- Ngfr: Ngfr<tm1Gdc>/Ngfr<tm1Gdc> PMID:11559852; Ngfr<tm1b(EUCOMM)Wtsi>/Ngfr<tm1b(EUCOMM)Wtsi>
- nma: nma/nma PMID:11003693
- nmf110: nmf110/nmf110
- nmf62: nmf62/nmf62
- nmf65: nmf65/nmf65
- nmf67: nmf67/nmf67
- Nnt: Nnt<em1(IMPC)H>/Nnt<em1(IMPC)H>
- Nox3: Nox3<het-5J>/Nox3<het-5J>
- Npas3: Npas3<tm1Ewb>/Npas3<tm1Ewb> PMID:16190882
- Npc1 (NPC intracellular cholesterol transporter 1): Npc1<nmf164>/Npc1<nmf164>; Npc1<tm1Tacf>/Npc1<tm1Tacf> PMID:28167839; Npc1<tm1Tacf>/Npc1<tm2Tacf> PMID:28167839
- Npepps: Npepps<tm1Klr>/Npepps<tm1Klr> PMID:18209067
- Npr2: Npr2<em1(IMPC)H>/Npr2<em1(IMPC)H>
- Nptn: Nptn<tm1b(EUCOMM)Hmgu>/Nptn<tm1b(EUCOMM)Hmgu>
- Nrros: Nrros<em1(IMPC)H>/Nrros<em1(IMPC)H>
- Nrxn2: Nrxn2<em1(IMPC)H>/Nrxn2<em1(IMPC)H>
- Ntsr2: Ntsr2<tm1Dafe>/Ntsr2<tm1Dafe> PMID:20399236
- nur11: nur11/nur11 PMID:12955145
- nur39: nur39/nur39
- nur40: nur40/nur40
- nur41: nur41/nur41
- nur42: nur42/nur42
- nur43: nur43/nur43
- nur44: nur44/nur44
- nur45: nur45/nur45
- nur48: nur48/nur48
- nur49: nur49/nur49
- nur50: nur50/nur50
- nur55: nur55/nur55
- nur68: nur68/nur68
- nur69: nur69/nur69
- nur73: nur73/nur73
- nur75: nur75/nur75
- nur76: nur76/nur76
- nur9: nur9/nur9 PMID:12955145
- oar: oar/oar
- Oca2 (oculocutaneous albinism II): Oca2<p-6H>/Oca2<p-6H>
- Opa3: Opa3<m1Votr>/Opa3<m1Votr> PMID:18222992
- Ostm1: Ostm1<gl>/Ostm1<gl>
- p23-ST1: p23-ST1/p23-ST1 PMID:19924295
- P2rx5: P2rx5<tm1b(EUCOMM)Hmgu>/P2rx5<+>
- Park7: Park7<tm1Cai>/Park7<tm1Cai> PMID:18187333
- Pbrm1: Pbrm1<tm1b(EUCOMM)Wtsi>/Pbrm1<+>
- Pcdh10: Pcdh10<tm1bNarl>/Pcdh10<tm1bNarl>
- Pcdh15 (protocadherin 15): Pcdh15<av-6J>/Pcdh15<av-6J> PMID:16887306
- Pcdha9: Pcdha9<em1Zhxu>/Pcdha9<em1Zhxu> PMID:38467605; Pcdha9<em2Zhxu>/Pcdha9<em2Zhxu> PMID:38467605
- Pde1a (phosphodiesterase 1A, calmodulin-dependent): Pde1a<em1(IMPC)H>/Pde1a<em1(IMPC)H>
- Pdia6: Pdia6<tm1b(EUCOMM)Hmgu>/Pdia6<+>
- Pex2: Pex2<tm1Plf>/Pex2<tm1Plf> PMID:12746876
- Pgam5: Pgam5<tm1a(EUCOMM)Wtsi>/Pgam5<tm1a(EUCOMM)Wtsi> PMID:25222142
- Phex: Phex<Hyp-Duk>/Y PMID:18289812; Phex<Ska1>/Phex<Ska1> PMID:12414538; Phex<Ska1>/Phex<+> PMID:12414538; 1 more
- Phyh: Phyh<tm1Safe>/Phyh<tm1Safe> PMID:19004801
- Pi4k2a (phosphatidylinositol 4-kinase type 2 alpha): Pi4k2a<Gt(AK0094)Wtsi>/Pi4k2a<Gt(AK0094)Wtsi> PMID:19581584
- Pink1: Pink1<tm1.1Wrst>/Pink1<tm1.1Wrst> PMID:22265660
- Pla2g6: Pla2g6<tm1Turk>/Pla2g6<tm1Turk> PMID:18202189; Pla2g6<tm1Tsu>/Pla2g6<tm1Tsu> PMID:18305254
- Plaa: Plaa<em1Pmi>/Plaa<em1Pmi> PMID:28413018; Plaa<em1Pmi>/Plaa<tm1(NCOM)Cmhd> PMID:28413018
- Plcb4: Plcb4<tm1Hssh>/Plcb4<tm1Hssh> PMID:9305844; Plcb4<tm1b(EUCOMM)Wtsi>/Plcb4<tm1b(EUCOMM)Wtsi>
- Plcz1: Plcz1<em1(IMPC)H>/Plcz1<em1(IMPC)H>
- Plp1: Plp1<tm1Kan>/Y PMID:9616125
- Plpp7: Plpp7<em1Eno>/Plpp7<em1Eno> PMID:33514739
- pma (peroneal muscular atrophy): pma/pma PMID:14625412
- Pmp22: Pmp22<tm1Lnot>/Pmp22<tm1Lnot> PMID:16436605; Pmp22<Tr>/Pmp22<+> PMID:24539699; Pmp22<Tr-J>/? PMID:6313869; 9 more
- Poc1a: Poc1a<cha>/Poc1a<cha> PMID:15177549
- Pole4: Pole4<tm1(KOMP)Vlcg>/Pole4<tm1(KOMP)Vlcg> PMID:29754823
- Polr3a: Polr3a<tm1.1Bebr>/Polr3a<tm1.1Bebr> PMID:28407788; Polr3a<Gt(LG04)Osb>/Polr3a<tm1Bebr> PMID:28407788
- Pou3f4: Pou3f4<tm1Cren>/Y PMID:10407036
- Pou4f3: Pou4f3<tm1.1(HBEGF)Jsto>/Pou4f3<+> PMID:23100430
- Pparg: Pparg<tm1b(KOMP)Wtsi>/Pparg<+>
- Ppfia2: Ppfia2<tm1b(EUCOMM)Hmgu>/Ppfia2<tm1b(EUCOMM)Hmgu>
- Ppp2r5c: Ppp2r5c<Gt(XP0444)Wtsi>/Ppp2r5c<Gt(XP0444)Wtsi> PMID:24425002
- Ppp4r3b (protein phosphatase 4 regulatory subunit 3B): Ppp4r3b<tm1b(EUCOMM)Hmgu>/Ppp4r3b<tm1b(EUCOMM)Hmgu>
- Ppt1: Ppt1<tm1Hof>/Ppt1<tm1Hof> PMID:11717424
- Prdm4: Prdm4<tm1b(EUCOMM)Hmgu>/Prdm4<tm1b(EUCOMM)Hmgu>
- Prepl: Prepl<em1(IMPC)H>/Prepl<em1(IMPC)H>
- Prg4: Prg4<tm1Mawa>/Prg4<tm1Mawa> PMID:15719068
- Prkcg: Prkcg<em1Jpka>/Prkcg<em1Jpka> PMID:33478986; Prkcg<em1Jpka>/Prkcg<+> PMID:33478986
- Prmt8: Prmt8<tm1d(EUCOMM)Wtsi>/Prmt8<tm1d(EUCOMM)Wtsi> PMID:26665171
- Prx: Prx<tm1Brp>/Prx<tm1Brp> PMID:10839370
- Psap (prosaposin): Psap<tm2Suz>/Psap<tm2Suz> PMID:11371512; Psap<tm1Juma>/Psap<tm1Juma> PMID:15345707; Psap<tm1Suz>/Psap<tm1Suz> PMID:9678511; 2 more
- Psma5: Psma5<m1Btlr>/Psma5<m1Btlr> PMID:34142127
- Psmc2: Psmc2<tm1b(EUCOMM)Hmgu>/Psmc2<+>
- Ptchd1: Ptchd1<tm2.2Gfng>/Y PMID:27007844
- Pthlh: Pthlh<tm2Ack>/Pthlh<tm2Ack> PMID:19091948
- Ptprr: Ptprr<tm1Wjh>/Ptprr<tm1Wjh> PMID:17266727
- Pura: Pura<tm1Kkh>/Pura<tm1Kkh> PMID:12972605; Pura<tm1Herm>/Pura<tm1Herm> PMID:22010047
- Pycr2: Pycr2<m1J>/Pycr2<m1J> PMID:33734376
- Qki: Qki<qk-v>/Qki<qk-v> PMID:5955164
- Rab18: Rab18<m1Hongc>/Rab18<m1Hongc> PMID:25779931
- Rabgap1: Rabgap1<tm1b(EUCOMM)Hmgu>/Rabgap1<tm1b(EUCOMM)Hmgu>
- Rccd1: Rccd1<tm1.1(KOMP)Wtsi>/Rccd1<tm1.1(KOMP)Wtsi>
- rd14: rd14/rd14
- Reep1: Reep1<tm1.1Cahb>/Reep1<tm1.1Cahb> PMID:24051375; Reep1<Gt(OST398247)Tigm>/Reep1<Gt(OST398247)Tigm> PMID:27638887
- Reln: Reln<rl>/Reln<rl> PMID:24539699; Reln<rl>/Reln<rl> PMID:4644329; Reln<rl-7J>/Reln<rl-7J>; 3 more
- Rgl3: Rgl3<em1(IMPC)H>/Rgl3<em1(IMPC)H>
- Rgn: Rgn<tm1Aish>/Y PMID:16585534
- Rnd3 (Rho family GTPase 3): Rnd3<Gt(OST364657)Lex>/Rnd3<Gt(OST364657)Lex> PMID:21552537
- Rnf10: Rnf10<tm1b(KOMP)Wtsi>/Rnf10<tm1b(KOMP)Wtsi>
- Rnf170: Rnf170<Gt(OST104375)Lex>/Rnf170<Gt(OST104375)Lex> PMID:26433933
- Rnu2-8: Rnu2-8<nmf291>/Rnu2-8<nmf291>
- Rora: Rora<sg>/Rora<sg> PMID:13912552
- Rorb: Rorb<tm1Mba>/Rorb<tm1Mba> PMID:9670004; Rorb<m1Btlr>/Rorb<m1Btlr>; Rorb<hstp>/Rorb<hstp>; 6 more
- Runx3: Runx3<tm1Yg>/Runx3<tm1Yg> PMID:28829946
- Ryk: Ryk<tm1Stac>/Ryk<tm1Stac> PMID:10932185
- Sacs: Sacs<tm2Bebr>/Sacs<tm2Bebr> PMID:25260547
- Samd4: Samd4<sunk>/Samd4<sunk>
- Scn1a: Scn1a<tm1Kzy>/Scn1a<tm1Kzy> PMID:17537961; Scn1a<tm1.1Swl>/Scn1a<tm1.1Swl> PMID:25725421
- Scn4b: Scn4b<em1(IMPC)Wtsi>/Scn4b<em1(IMPC)Wtsi>
- Scn8a: Scn8a<6J>/Scn8a<6J>; Scn8a<med-jo2J>/Scn8a<med-jo2J>; Scn8a<M1Btlr>/Scn8a<M1Btlr>; 4 more
- Scrib (scribbled planar cell polarity): Scrib<tm1b(NCOM)Mfgc>/Scrib<+>
- Scyl1: Scyl1<mdf>/Scyl1<mdf>; Scyl1<tm1.1Spel>/Scyl1<tm1.1Spel> PMID:23175812
- Selenop: Selenop<tm1Kohr>/Selenop<tm1Kohr> PMID:12521380
- Sema3f: Sema3f<tm1b(EUCOMM)Hmgu>/Sema3f<tm1b(EUCOMM)Hmgu>
- Setdb2: Setdb2<tm1a(KOMP)Wtsi>/Setdb2<tm1a(KOMP)Wtsi>
- Sez6l: Sez6l<tm1b(EUCOMM)Hmgu>/Sez6l<tm1b(EUCOMM)Hmgu>
- Sgce: Sgce<Gt(148G1)Cmhd>/Sgce<+> PMID:27890709
- Sgcg: Sgcg<tm1Mcn>/Sgcg<tm1Mcn> PMID:9732288
- Shank1: Shank1<em1(IMPC)Mbp>/Shank1<em1(IMPC)Mbp>
- Shank3: Shank3<tm1Yhj>/Shank3<tm1Yhj> PMID:21558424
- shmy (shimmy): shmy/shmy
- Sirt3: Sirt3<tm1b(EUCOMM)Wtsi>/Sirt3<tm1b(EUCOMM)Wtsi>
- Sirt4: Sirt4<tm1b(EUCOMM)Hmgu>/Sirt4<tm1b(EUCOMM)Hmgu>
- Skor2: Skor2<Tn(sb-Tyr)1799B.CA7BOve>/Skor2<Tn(sb-Tyr)1799B.CA7BOve>; Skor2<Tn(sb-Tyr)1799B.CA7Ove>/Skor2<Tn(sb-Tyr)1799B.CA7Ove> PMID:21937600; Skor2<Tn(sb-Tyr)1799B.CA3Ove>/Skor2<Tn(sb-Tyr)1799B.CA3Ove> PMID:21937600
- skp: skp/skp
- Slc12a5: Slc12a5<tm1Dlp>/Slc12a5<tm1Dlp> PMID:12000122
- Slc12a6: Slc12a6<Gt(OST458419)Lex>/Slc12a6<Gt(OST458419)Lex>
- Slc17a5 (solute carrier family 17 (anion/sugar transporter), member 5): Slc17a5<tm1Lex>/Slc17a5<tm1Lex>; Slc17a5<tm1Lex>/Slc17a5<tm1Lex> PMID:20007460
- Slc25a12: Slc25a12<Gt(OST123999)Lex>/Slc25a12<Gt(OST123999)Lex> PMID:23216354
- Slc26a11: Slc26a11<em1(IMPC)Mbp>/Slc26a11<em1(IMPC)Mbp>
- Slc26a4: Slc26a4<tm1Egr>/Slc26a4<tm1Egr> PMID:11152663; Slc26a4<loop>/Slc26a4<loop> PMID:20442411
- Slc4a10: Slc4a10<tm1b(KOMP)Wtsi>/Slc4a10<tm1b(KOMP)Wtsi>
- Slc5a5: Slc5a5<tm1b(KOMP)Wtsi>/Slc5a5<tm1b(KOMP)Wtsi>
- Slc6a2: Slc6a2<tm1b(EUCOMM)Hmgu>/Slc6a2<tm1b(EUCOMM)Hmgu>
- Slc6a5: Slc6a5<trsl>/Slc6a5<trsl>
- Slc9a1: Slc9a1<swe>/Slc9a1<swe> PMID:9335342
- Slurp1: Slurp1<tm1.1Sgy>/Slurp1<tm1.1Sgy> PMID:24499735
- Smn1: Smn1<tm1Msd>/Smn1<tm1Rako> PMID:19497369
- Smoc1: Smoc1<tm1b(EUCOMM)Wtsi>/Smoc1<tm1b(EUCOMM)Wtsi>
- Snapc1 (small nuclear RNA activating complex, polypeptide 1): Snapc1<tm1b(KOMP)Mbp>/Snapc1<+>
- Sod1: Sod1<m1H>/Sod1<m1H> PMID:25468678
- Sod2: Sod2<tm1Cje>/Sod2<tm1Cje> PMID:9462746; Sod2<tm1Cje>/Sod2<tm1Cje> PMID:15721992
- Sorl1: Sorl1<tm1b(EUCOMM)Wtsi>/Sorl1<tm1b(EUCOMM)Wtsi>
- Sox14: Sox14<em1(IMPC)Ccpcz>/Sox14<em1(IMPC)Ccpcz>
- Spart: Spart<tm1.1Xen>/Spart<tm1.1Xen> PMID:22619377
- Spast: Spast<tm1.1Jme>/Spast<tm1.1Jme> PMID:17101632; Spast<M1Gri>/Spast<M1Gri> PMID:19453301; Spast<tm1.1Evre>/Spast<tm1.1Evre> PMID:27019090
- Spg11: Spg11<Gt(EUCE0085f05)Hmgu>/Spg11<Gt(EUCE0085f05)Hmgu> PMID:26284655
- Sptbn2: Sptbn2<tm1Mjac>/Sptbn2<tm1Mjac> PMID:20371805
- Sptbn4: Sptbn4<tm1Msol>/Sptbn4<tm1Msol> PMID:15381686; Sptbn4<qv-lnd>/Sptbn4<qv-lnd> PMID:1634998; Sptbn4<qv-10J>/Sptbn4<qv-10J>; 1 more
- Stard9: Stard9<em#Kvau>/Stard9<em#Kvau> PMID:36861884
- Stat1: Stat1<tm2b(EUCOMM)Wtsi>/Stat1<tm2b(EUCOMM)Wtsi>
- Stk3: Stk3<em1(IMPC)H>/Stk3<em1(IMPC)H>
- Strbp: Strbp<em1(IMPC)Hmgu>/Strbp<em1(IMPC)Hmgu>
- stu: stu/stu PMID:7470926
- Stx6: Stx6<em1(IMPC)H>/Stx6<em1(IMPC)H>
- Stxbp5: Stxbp5<em1(IMPC)Hmgu>/Stxbp5<+>
- Suco: Suco<Gt(KST050)Byg>/Suco<Gt(KST050)Byg> PMID:20440000
- sule: sule/sule
- Sult4a1: Sult4a1<em1Uab>/Sult4a1<em1Uab> PMID:29109113; Sult4a1<em2Uab>/Sult4a1<em2Uab> PMID:29109113
- Svop: Svop<em1(IMPC)H>/Svop<em1(IMPC)H>
- Syt4: Syt4<em2(IMPC)H>/Syt4<em2(IMPC)H>
- Taco1: Taco1<m1Anu>/Taco1<m1Anu> PMID:27319982
- Tbc1d7: Tbc1d7<em1Hms>/Tbc1d7<em1Hms> PMID:35584673
- Tbx10: Tbx10<Dc>/Tbx10<+> PMID:5297683
- Tcf4: Tcf4<tm1Zhu>/Tcf4<+> PMID:27568567
- Tecpr2: Tecpr2<em1Wei>/Tecpr2<em1Wei> PMID:33218264
- Tent5a: Tent5a<m1Mhda>/Tent5a<m1Mhda> PMID:26803617; Tent5a<em1(IMPC)Ccpcz>/Tent5a<em1(IMPC)Ccpcz>
- Tex21: Tex21<em1(IMPC)J>/Tex21<em1(IMPC)J>
- Tfrc (transferrin receptor): Tfrc<em1(IMPC)H>/Tfrc<+>
- Th: Th<em1(IMPC)H>/Th<+>
- Thap1: Thap1<tm1.1Meeh>/Thap1<+> PMID:26376866; Thap1<tm1.2Meeh>/Thap1<+> PMID:26376866
- Thpr: Thpr/Thpr<+>
- ti: ti/ti
- Tk2: Tk2<tm1Mihi>/Tk2<tm1Mihi> PMID:18467430
- Tmc1 (transmembrane channel-like gene family 1): Tmc1<Mhdabth>/Tmc1<+>
- Tmem51: Tmem51<tm1b(EUCOMM)Hmgu>/Tmem51<tm1b(EUCOMM)Hmgu>
- Tmem63a: Tmem63a<tm1(KOMP)Vlcg>/Tmem63a<tm1(KOMP)Vlcg>
- Tmlhe: Tmlhe<em1(IMPC)Bay>/Y
- Tnfrsf11b: Tnfrsf11b<em1(IMPC)Mbp>/Tnfrsf11b<em1(IMPC)Mbp>
- Tor1a: Tor1a<tm1Yql>/Tor1a<+> PMID:16242683; Tor1a<tm2Wtd>/Tor1a<tm2Wtd> PMID:22393392; Tor1a<tm1Calak>/Tor1a<tm1Calak> PMID:27168150
- Tox2: Tox2<em1(IMPC)H>/Tox2<em1(IMPC)H>
- Tpo: Tpo<em1(IMPC)H>/Tpo<em1(IMPC)H>
- Tpp1: Tpp1<tm1Plob>/Tpp1<tm1Plob> PMID:15483130; Tpp1<tm1Dgen>/Tpp1<tm1Dgen>; Tpp1<tm1Plob>/Tpp1<tm1Plob> PMID:18343701; 1 more
- Trak1: Trak1<hyrt>/Trak1<hyrt> PMID:16380713
- Trim39: Trim39<tm1b(EUCOMM)Hmgu>/Trim39<tm1b(EUCOMM)Hmgu>
- Trl: Trl/Trl<+>
- trm: trm/trm PMID:5431114
- Trms: Trms/Trms<+>
- Trp53bp2: Trp53bp2<tm1Xlu>/Trp53bp2<tm1Xlu> PMID:27447114
- Trpc3: Trpc3<tm1.1Akon>/Trpc3<tm1.1Akon> PMID:18701065; Trpc3<Mwk>/Trpc3<+> PMID:19351902
- tsl: tsl/tsl
- Tuba8: Tuba8<em1(IMPC)J>/Tuba8<em1(IMPC)J>
- Tubb4a: Tubb4a<em1Avan>/Tubb4a<em1Avan> PMID:32463361
- Twist1: Twist1<Ska10>/Twist1<+>
- Twsg1: Twsg1<tm1Nosa>/Twsg1<tm1Nosa> PMID:12665593; Twsg1<tm1.1Mboc>/Twsg1<tm1.1Mboc> PMID:15013800
- Txlna: Txlna<tm1b(EUCOMM)Hmgu>/Txlna<+>
- Ubap1: Ubap1<em1Yta>/Ubap1<+> PMID:35962060
- Ube2b: Ube2b<tm1b(EUCOMM)Wtsi>/Ube2b<+>
- Ube3a: Ube3a<tm1Alb>/Ube3a<+> PMID:9808466
- Ube3c (ubiquitin protein ligase E3C): Ube3c<tm1b(EUCOMM)Hmgu>/Ube3c<tm1b(EUCOMM)Hmgu>
- Ube4b: Ube4b<tm1Kei>/Ube4b<+> PMID:16314518
- Uchl1: Uchl1<gad>/Uchl1<gad> PMID:11555633; Uchl1<tm1Dgen>/Uchl1<tm1Dgen> PMID:20080621
- Ugt8a: Ugt8a<tm1Wst>/Ugt8a<tm1Wst> PMID:8917582
- Uhrf1: Uhrf1<tm1a(EUCOMM)Wtsi>/Uhrf1<+>
- Unc5c (unc-5 netrin receptor C): Unc5c<rcm>/Unc5c<rcm> PMID:1401878; Unc5c<rcmTg(Tert)5Hwl>/Unc5c<rcmTg(Tert)5Hwl> PMID:14562603
- uns: uns/uns
- Usp22: Usp22<tm1b(KOMP)Wtsi>/Usp22<+>
- Usp31: Usp31<em1(IMPC)H>/Usp31<em1(IMPC)H>
- vc: vc/vc
- Vdr: Vdr<em1(IMPC)Hmgu>/Vdr<em1(IMPC)Hmgu>
- Vegfa (vascular endothelial growth factor A): Vegfa<tm2Pec>/Vegfa<tm2Pec> PMID:11381259
- Vipr1: Vipr1<tm1Dgen>/Vipr1<tm1Dgen>
- Vps13a (vacuolar protein sorting 13A): Vps13a<tm1Asan>/Vps13a<tm1Asan> PMID:15686477
- Vps35: Vps35<em1(IMPC)H>/Vps35<+>
- Vps54: Vps54<wr>/Vps54<wr> PMID:1955109
- Wars1 (tryptophanyl-tRNA synthetase1): Wars1<tm1b(EUCOMM)Hmgu>/Wars1<+>
- Washc4: Washc4<em1Ssod>/Washc4<em1Ssod> PMID:33749590
- wd: wd/wd
- Wdr81: Wdr81<nur5>/Wdr81<nur5> PMID:23595742
- Whrn: Whrn<wi>/Whrn<wi> PMID:14098314
- Wnt1: Wnt1<sw>/Wnt1<sw>
- Wnt7a: Wnt7a<px-2J>/Wnt7a<px-2J>
- Zbtb16: Zbtb16<em1(IMPC)Mbp>/Zbtb16<em1(IMPC)Mbp>
- Zfp106 (zinc finger protein 106): Zfp106<tm1a(KOMP)Wtsi>/Zfp106<tm1a(KOMP)Wtsi> PMID:26604141; Zfp106<tm1a(KOMP)Wtsi>/Zfp106<tm1a(KOMP)Wtsi>
- Zfp212: Zfp212<em1Jhsn>/Zfp212<em1Jhsn> PMID:34815492
- Zfp287: Zfp287<tm1b(EUCOMM)Wtsi>/Zfp287<tm1b(EUCOMM)Wtsi>
- Zfp423: Zfp423<tm1.2Ngc>/Zfp423<tm1.2Ngc> PMID:16943432; Zfp423<nur12>/Zfp423<Gt(XH542)Byg> PMID:17151198
- Zfp830: Zfp830<tm1b(EUCOMM)Hmgu>/Zfp830<+>
- Zfyve26: Zfyve26<tm1.1Cahb>/Zfyve26<tm1.1Cahb> PMID:24367272
- Zic1: Zic1<tm1Jaru>/Zic1<tm1Jaru> PMID:9412507
- Zic5: Zic5<tm1Jaru>/Zic5<tm1Jaru> PMID:15136147
- Zmpste24: Zmpste24<tm1Sgy>/Zmpste24<tm1Sgy> PMID:12235369
- Zscan5b: Zscan5b<em1(IMPC)J>/Zscan5b<em1(IMPC)J>

Further genes annotated to more specific terms (21):
- Hnrnph2 (heterogeneous nuclear ribonucleoprotein H2)
- Slc6a3 (solute carrier family 6 (neurotransmitter transporter, dopamine), member 3)
- Dgkg (diacylglycerol kinase, gamma)
- Ciz1 (CDKN1A interacting zinc finger protein 1)
- Ddhd2 (DDHD domain containing 2)
- Apc2 (APC regulator of WNT signaling pathway 2)
- Akr1c14 (aldo-keto reductase family 1, member C14)
- Thoc2 (THO complex 2)
- Dctn1 (dynactin 1)
- Prkn (parkin RBR E3 ubiquitin protein ligase)
- Stub1 (STIP1 homology and U-Box containing protein 1)
- Rac3 (Rac family small GTPase 3)
- Ctsf (cathepsin F)
- Aga (aspartylglucosaminidase)
- Prex2 (phosphatidylinositol-3,4,5-trisphosphate-dependent Rac exchange factor 2)
- Ankfy1 (ankyrin repeat and FYVE domain containing 1)
- Tbp (TATA box binding protein)
- Atm (ataxia telangiectasia mutated)
- Kl (klotho)
- Snca (synuclein, alpha)
- Hmbs (hydroxymethylbilane synthase)

Identifier: MP:0001406
Synonyms: abnormal ambulation; peculiar gait
Parent terms: is a abnormal locomotor coordination
Child terms with annotated genes: abnormal stride length (82)
